Organism: Homo sapiens
Source: Harmonizome dataset HuGE Navigator Gene-Phenotype Associations
Set type: phenotype
Association: gene-phenotype associations by automated GWAS curation
Measurement: genetic association by text-mining

Genes (81):
- TNF (tumor necrosis factor)
- UGT1A1 (UDP glucuronosyltransferase family 1 member A1)
- CAT (catalase)
- HLA-C (major histocompatibility complex, class I, C)
- LPL (lipoprotein lipase)
- CD14 (CD14 molecule)
- APOE (apolipoprotein E)
- UGT1A8 (UDP glucuronosyltransferase family 1 member A8)
- IL1B (interleukin 1 beta)
- HSPA1B (heat shock protein family A (Hsp70) member 1B)
- ALDH2 (aldehyde dehydrogenase 2 family member)
- REG1A (regenerating family member 1 alpha)
- SERPINE1 (serpin family E member 1)
- CTSB (cathepsin B)
- KRT8 (keratin 8)
- IFNG (interferon gamma)
- PARD3 (par-3 family cell polarity regulator)
- TPMT (thiopurine S-methyltransferase)
- ITPA (inosine triphosphatase)
- HLA-DPB1 (major histocompatibility complex, class II, DP beta 1)
- CCL5 (C-C motif chemokine ligand 5)
- CCL2 (C-C motif chemokine ligand 2)
- PRSS2 (serine protease 2)
- HMOX1 (heme oxygenase 1)
- HRAS (HRas proto-oncogene, GTPase)
- CTRC (chymotrypsin C)
- PTGS2 (prostaglandin-endoperoxide synthase 2)
- MMP1 (matrix metallopeptidase 1)
- SERPINA3 (serpin family A member 3)
- UGT1A6 (UDP glucuronosyltransferase family 1 member A6)
- ADH1B (alcohol dehydrogenase 1B (class I), beta polypeptide)
- CFTR (CF transmembrane conductance regulator)
- ADIPOQ (adiponectin, C1Q and collagen domain containing)
- SOD2 (superoxide dismutase 2)
- ACE (angiotensin I converting enzyme)
- LTA (lymphotoxin alpha)
- IL10 (interleukin 10)
- PRSS1 (serine protease 1)
- GSTM3 (glutathione S-transferase mu 3)
- PDGFB (platelet derived growth factor subunit B)
- VEGFA (vascular endothelial growth factor A)
- NOS2 (nitric oxide synthase 2)
- NFKBIL1 (NFKB inhibitor like 1)
- HLA-DQB1 (major histocompatibility complex, class II, DQ beta 1)
- APOA5 (apolipoprotein A5)
- TGFB1 (transforming growth factor beta 1)
- KCNA3 (potassium voltage-gated channel subfamily A member 3)
- CEL (carboxyl ester lipase)
- PON1 (paraoxonase 1)
- F2 (coagulation factor II, thrombin)
- SPINK1 (serine peptidase inhibitor Kazal type 1)
- TYMP (thymidine phosphorylase)
- MEN1 (menin 1)
- IL1A (interleukin 1 alpha)
- HLA-A (major histocompatibility complex, class I, A)
- IL6 (interleukin 6)
- CXCL8 (C-X-C motif chemokine ligand 8)
- GSTP1 (glutathione S-transferase pi 1)
- MBL2 (mannose binding lectin 2)
- PRSS3 (serine protease 3)
- SERPINA1 (serpin family A member 1)
- HLA-DQA1 (major histocompatibility complex, class II, DQ alpha 1)
- HLA-B (major histocompatibility complex, class I, B)
- MAGI2 (membrane associated guanylate kinase, WW and PDZ domain containing 2)
- MYO9B (myosin IXB)
- TLR4 (toll like receptor 4)
- GSTM1 (glutathione S-transferase mu 1)
- XDH (xanthine dehydrogenase)
- HLA-DRB1 (major histocompatibility complex, class II, DR beta 1)
- GSTT1 (glutathione S-transferase theta 1)
- MTHFR (methylenetetrahydrofolate reductase)
- MT-TL1 (mitochondrially encoded tRNA leucine 1 (UUA/G))
- IL1RN (interleukin 1 receptor antagonist)
- JAK2 (Janus kinase 2)
- MGST1 (microsomal glutathione S-transferase 1)
- MIF (macrophage migration inhibitory factor)
- TYMS (thymidylate synthetase)
- APOC2 (apolipoprotein C2)
- UGT1A7 (UDP glucuronosyltransferase family 1 member A7)
- ICAM1 (intercellular adhesion molecule 1)
- F5 (coagulation factor V)

Gene list: Pancreatitis
